ORAI1 (Homo sapiens): relations recorded in MSigDB transcription factor motif sets

ORAI1 has its expression controlled by ATF3; JUN; KAT2B; MAZ; REL; RELA; SPZ1; VDR.